Organism: Homo sapiens
Source: Gene Ontology annotations
Aspect: biological process
Evidence codes: IBA biological aspect of ancestor; IDA direct assay; NAS non-traceable author statement

Genes annotated directly (7):
- NAA50 (N-alpha-acetyltransferase 50, NatE catalytic subunit): involved in, IDA PMID:27422821
- SMC1A (structural maintenance of chromosomes 1A): involved in, NAS PMID:32409525
- STAG1 (STAG1 cohesin complex component): involved in, NAS PMID:32409525
- SMC3 (structural maintenance of chromosomes 3): involved in, NAS PMID:32409525
- STAG2 (STAG2 cohesin complex component): involved in, NAS PMID:32409525
- RAD21 (RAD21 cohesin complex component): involved in, NAS PMID:32409525
- NIPBL (NIPBL cohesin loading factor): involved in, IBA

Complexes and other annotated entities (2):
- Nuclear mitotic cohesin complex, STAG2 variant: involved in, NAS PMID:32409525
- Nuclear mitotic cohesin complex, STAG1 variant: involved in, NAS PMID:32409525

GO term: establishment of mitotic sister chromatid cohesion
The process in which the sister chromatids of a replicated chromosome become joined along the entire length of the chromosome during S phase during a mitotic cell cycle.
Identifier: GO:0034087
Parent terms: is a establishment of sister chromatid cohesion; is a mitotic cell cycle process; part of mitotic sister chromatid cohesion
